microRNA set: TPMT
Species: Homo sapiens
Database: miEAA, NPInter mature

microRNAs (13):
- hsa-miR-1273c
- hsa-miR-15b-3p
- hsa-miR-187-3p
- hsa-miR-199a-3p
- hsa-miR-199b-3p
- hsa-miR-3144-3p
- hsa-miR-3150a-3p
- hsa-miR-3175
- hsa-miR-3200-3p
- hsa-miR-326
- hsa-miR-330-3p
- hsa-miR-485-3p
- hsa-miR-497-3p
